GO term: regulation of potassium ion import
Species: Homo sapiens
Database: Gene Ontology annotations
Description: Any process that modulates the frequency, rate or extent of potassium ion import.
Identifier: GO:1903286
Synonyms: regulation of potassium import; regulation of potassium ion uptake
Parent terms: is a regulation of potassium ion transmembrane transport
Regulates: regulates potassium ion import across plasma membrane
Child terms with annotated genes: negative regulation of potassium ion import across plasma membrane (3); positive regulation of potassium ion import across plasma membrane (5)
Aspect: biological process
Evidence codes: IEA electronic annotation; ISS sequence or structural similarity

Genes annotated directly (1):
- DLG1 (discs large MAGUK scaffold protein 1): involved in, IEA; ISS PMID:25447080

Further genes annotated to more specific terms (8):
ANK2 ATP1B1 ATP1B2 ATP1B3 MIR103A1 MIR26A1 MIR30D STK39
